GO term: polarity specification of proximal/distal axis
Species: Mus musculus
Database: Gene Ontology annotations
Description: Any process resulting in the establishment of polarity along the proximal/distal axis.
Identifier: GO:0010085
Parent terms: is a specification of axis polarity; part of proximal/distal axis specification
Aspect: biological process
Evidence codes: IMP mutant phenotype

Genes annotated directly (2):
- Nodal (nodal growth differentiation factor): acts upstream of or within, IMP PMID:14511481
- Wnt8a (WNT family member 8A): acts upstream of or within, IMP PMID:16256739
